thyroid hormone resistance syndrome
Rattus norvegicus, Alliance of Genome Resources disease annotations

An inherited autosomal recessive trait, characterized by peripheral resistance to THYROID HORMONES and the resulting elevation in serum levels of THYROXINE and TRIIODOTHYRONINE. This syndrome is caused by mutations of gene THRB encoding the THYROID HORMONE RECEPTORS BETA in target cells. HYPOTHYROIDISM in these patients is partly overcome by the increased thyroid hormone levels.

Identifier: DOID:11633
Synonyms: generalized resistance to thyroid hormone; generalized thyroid hormone resistance; GRTH; GTHR; Refetoff DeWind DeGroot syndrome; Refetoff syndrome
Parent terms: is a hypothyroidism; is a syndrome; is a hyperthyroxinemia
Evidence codes: IEA electronic annotation

Associated genes (3):
- Ncoa1 (nuclear receptor coactivator 1): implicated via orthology, IEA based on Ncoa1 (Mmu)
- Thra (thyroid hormone receptor alpha): implicated via orthology, IEA based on Thra (Mmu)
- Thrb (thyroid hormone receptor beta): implicated via orthology, IEA based on THRB (Hsa), Thrb (Mmu), thrb (Dre); IEA based on THRB (Hsa)
